Transcription factor: ZNF131 (zinc finger and BTB domain containing 35)
Species: Homo sapiens
Database: ChEA3 tissue library, heart
Content: genes co-expressed with the factor in samples of this tissue

Co-expressed genes (300):
WRN, ZNF701, EDRF1, MTERF1, USP3, HAUS2, WDR89, NOL10, CREB1, ZNF140, DHX57, CCDC18, ZNF549, ACVR2A, CEP152, DTWD1, ZNF778, IFT38, OBI1, STX17, STXBP4, SUZ12P1, METTL6, C21orf91, HSPA14,
MED6, WDR70, KIF27, MCPH1, GPATCH2L, ZNF273, TTC5, ZNF845, PCGF3, SMAD1, ZNF322, ERCC8, PHLPP2, ZNF154, FAM149B1, TMEM260, ZNF225, CDC14A, DET1, CSNK1G1, DONSON, TAF1A, RAD52, PARG, BMS1,
MCM9, ZKSCAN7, ARMCX4, RNF2, LRRC37B, NBPF1, CSNK2A1, ZNF761, NBPF12, ZNF876P, ROCK1, ZNF28, TCTN2, TMF1, LRRC37BP1, SIAH1, USP6NL, PRR4, ELOA, CCDC148, ANKEF1, FAR2, ABRAXAS1, ALG10, RBM4B,
MNAT1, CHST6, BCLAF3, RSRC1, CA5B, ZNF286B, SETMAR, LL22NC03-80A10.6, EAF1, EPC1, NVL, RCAN3, ZNF433, THUMPD3, CFAP44, STX6, CNOT10, NSUN3, HLA-L, SUGT1, DFFB, GTF2IP7, SHQ1, ZNF829, CFAP92,
NFATC3, BRI3BP, TULP4, ZNF718, SYT16, ZNF490, ZC3H12B, LRRC8B, GNPNAT1, PPFIA1, EBPL, CSNK1A1, RP11-308D16.2, UBE2Q2P2, ZNF518A, ZNF773, RP11-646I6.3, API5, CHMP1B2P, LRRC37A17P, TAOK1, RP11-1023L17.1, RAB11FIP2, ZRANB1, KNOP1,
CTTNBP2NL, ZNF569, SMIM8, POLR1HASP, HSD17B2, NSUN6, DCP1A, NBPF3, ZNF816, ATP6AP1L, ODF2, ZNF529, NAALADL2, POLR1E, RP11-226E21.4, EIF4ENIF1, SPATA17, PRIM2, CLUHP3, SLX4, GANC, ERVK3-1, AC156455.2, ZNF19, GEMIN6,
SLC13A4, YAP1, CECR7, MACC1, NBPF15, ZNF23, ZNF625, ZNF410, CCDC171, DYNAP, ZNF578, USP10, TANGO6, SENP8, ZCCHC7, CHRNA5, PRPF18, LINC00680, CASP8AP2, SGO1, SLC30A5, SPTY2D1, MRPS31P5, RCL1, IFT70B,
ALOX12P2, ZSCAN32, EIF2AK3, ZNF519, DUSP18, SLC71A3P, CENPN, BMS1P1, BPHL, CIBAR1, JRK, RRN3P1, PDP2, PARGP1, ALG14, ZNF525, ZC3H10, MYB, ZNF232, STIM2, KIAA2012, FAM227A, NBPF11, HEATR3, RP11-252A24.2,
GUSBP2, ZBTB1, RAB40A, LINC01347, EFCAB3, CCT6A3P, RP3-449O17.1, ZNF573, ZMYM4, PFN1P2, TPTEP1, AC007040.11, SLITRK5, ZNF470, CTD-2116N17.1, CDC40, FAM86B1, CCDC150P1, TTF2, FBXO25, FUT4, DNAAF4, SLC35F4, DNAI4, ZFAT,
ZNF256, ZNF337, IQCH, EXO5, ASXL3, EHBP1, KCNB1, RPL7L1, SLC25A51, ZNF462, ZNF550, DFFA, ZNF267, MDM2, FAM91A1, BTBD3, IQANK1, SLC35A3, TPTE2P2, PDXDC1, SPECC1L-ADORA2A, SHISAL2A, ZNF22, C5orf34, ZDHHC20,
HMGN2P46, IFT70A, NANP, GPN1, CDYL2, UBE2Q2P1, NOP14, ANKFY1, RP11-1277A3.2, AP000347.2, GTF2IP12, PEX1, FAM13A, EIF2B2, WWOX, VDAC1P8, HNRNPU, CTD-2331H12.8, DNAAF1, SYNE4, ORC3, TRIM17, FRG1HP, ZNF133, GUSBP1,
RP11-15H20.8, EML6, MACROD2, RP11-345P4.6, THAP9, GABPB1, DNAH14, RP5-1021I20.4, LRRC74BNL, PUS7L, RPP38, ZNF790, ZNF717, TMC7, C1QTNF3-AMACR, TTC21B, MAL2, C14orf93, SSTR2, GALNT11, KCNJ13, ASRGL1, OIP5, FAM186A, ZNF613
